Organism: Mus musculus
Source: miEAA, miRWalk GO mature

microRNAs (10):
- mmu-miR-140-5p
- mmu-miR-149-5p
- mmu-miR-15a-5p
- mmu-miR-17-5p
- mmu-miR-181a-5p
- mmu-miR-19b-3p
- mmu-miR-24-3p
- mmu-miR-297a-5p
- mmu-miR-7b-5p
- mmu-miR-9-5p

microRNA set: GO0000784 nuclear chromosome telomeric region
